Structure: rostral membrane
Species: Drosophila melanogaster
Database: Alliance of Genome Resources curated wild-type expression
Description: Integument which covers the rostrum, extending dorsally to the occipital foramen. It is covered with grouped hairs, with the distal rostral sensilla located near its ventral edge, at the insertion of the maxillary palpus.
Identifier: FBbt:00004498
Parent terms: is a sclerite; part of adult head capsule

Genes expressed here (1):
- Ten-m (Tenascin major): (wandering third instar larval stage, immunohistochemistry) PMID:9142491
